USP32P2 (Homo sapiens): relations recorded in curated interaction databases

USP32P2 interacts with CYLD (BioGRID) [PMID 19615732]; KRT77 (BioGRID) [PMID 19615732]; OTUB2 (BioGRID) [PMID 19615732]; RNH1 (BioGRID) [PMID 19615732]; SEH1L (BioGRID) [PMID 19615732]; TGM3 (BioGRID) [PMID 19615732]; USP32 (BioGRID) [PMID 19615732]; USP5 (BioGRID) [PMID 19615732].